Organism: Xenopus tropicalis
Source: Gene Ontology annotations
Aspect: molecular function
Evidence codes: IBA biological aspect of ancestor

Genes annotated directly (1):
- lsm10 (LSM10, U7 small nuclear RNA associated): enables, IBA

GO term: histone pre-mRNA DCP binding
Binding to the downstream cleavage product (DCP) generated by histone pre-mRNA 3'-end processing.
Identifier: GO:0071208
Parent terms: is a RNA binding
